pharyngeal nerve process
Caenorhabditis elegans, WormBase anatomy annotations

Identifier: WBbt:0005437
Parent terms: is a Anatomy; part of pharyngeal nerve

Genes expressed here (1):
- snt-1 (C2 domain-containing protein;Synaptotagmin-1): WBPaper00001750
